Set: itpa
Organism: Homo sapiens
Source: Harmonizome dataset GeneRIF Biological Term Annotations
Set type: biological term
Association: gene-biological term associations from literature-supported statements describing functions of genes
Measurement: association by literature curation
inosine triphosphatase (nucleoside triphosphate pyrophosphatase). This gene encodes an inosine triphosphate pyrophosphohydrolase. The encoded protein hydrolyzes inosine triphosphate and deoxyinosine triphosphate to the monophosphate nucleotide and diphosphate. This protein, which is a member of the HAM1 NTPase protein family, is found in the cytoplasm and acts as a homodimer. Defects in the encoded protein can result in inosine triphosphate pyrophosphorylase deficiency which causes an accumulation of ITP in red blood cells. Alternate splicing results in multiple transcript variants. [provided by RefSeq, Jun 2012] (NCBI Entrez Gene Database, 3704)

Genes (6):
IFNL3, ITPA, MTHFR, SLC28A2, SLC28A3, TPMT
